# GOBP_APOPTOTIC_DNA_FRAGMENTATION

Organism: Homo sapiens
Source: MSigDB 2026.2.Hs, GO biological process

apoptotic DNA fragmentation

Members (16):
- CECR2 (CECR2 histone acetyl-lysine reader)
- DNASE1L3 (deoxyribonuclease 1L3)
- DNASE2 (deoxyribonuclease 2, lysosomal)
- VPS54 (VPS54 subunit of GARP complex)
- CIDEA (cell death inducing DFFA like effector a)
- DFFB (DNA fragmentation factor subunit beta)
- IL6 (interleukin 6)
- BAX (BCL2 associated X, apoptosis regulator)
- DNASE2B (deoxyribonuclease 2 beta)
- EXOG (exo/endonuclease G)
- FOXL2 (forkhead box L2)
- DICER1 (dicer 1, ribonuclease III)
- DFFA (DNA fragmentation factor subunit alpha)
- ENDOG (endonuclease G)
- CASP3 (caspase 3)
- NME1 (NME/NM23 nucleoside diphosphate kinase 1)

Exact source: GO:0006309
